Organism: Homo sapiens
Source: Alliance of Genome Resources disease annotations
Evidence codes: IEA electronic annotation

Associated genes (2):
- TNF (tumor necrosis factor): marker via orthology, IEA based on Tnf (Rno)
- TNFRSF1A (TNF receptor superfamily member 1A): marker via orthology, IEA based on Tnfrsf1a (Rno)

Disease: root resorption
Resorption in which cementum or dentin is lost from the root of a tooth owing to cementoclastic or osteoclastic activity in conditions such as trauma of occlusion or neoplasms. (Dorland, 27th ed)
Identifier: DOID:14550
Parent terms: is a tooth resorption
